Organism: Homo sapiens
Source: Probes & Drugs

Targets (4):
- F10 (coagulation factor X): biochemical pActivity 4.12
- F2 (coagulation factor II, thrombin): biochemical pActivity 8.13
- PLG (plasminogen): biochemical pActivity 4.52
- PRSS2 (serine protease 2): biochemical pActivity 6.12

Compound: ICX5609270
